Organism: Drosophila melanogaster
Source: FlyEnrichr library GO Biological Process GeneRIF Predicted zscore
Set type: genes predicted for the term from their co-expression with genes already linked to it

Genes (12):
- koi (klaroid)
- CycY (Cyclin Y)
- Cdc42 (Cell division cycle 42)
- aop (anterior open)
- Vang (Van Gogh)
- Src42A (Src oncogene at 42A)
- kuz (kuzbanian)
- Pak3 (Pak3)
- Lam (Lamin)
- Akap200 (A kinase anchor protein 200)
- Klp61F (Kinesin-like protein at 61F)
- Ge-1 (Ge-1)

Set: regulation of hemopoiesis (GO:1903706)
